Set: negative regulation of angiogenesis
Species: Homo sapiens
Database: Harmonizome dataset GO Biological Process Annotations 2015
Description: Any process that stops, prevents, or reduces the frequency, rate or extent of angiogenesis. (Gene Ontology, GO_0016525)
Link: http://amigo.geneontology.org/amigo/term/GO:0016525
Set type: biological process

Genes (64):
ADGRB1, ADGRB2, ADGRB3, AGT, AMOT, ANGPT2, ANGPT4, APOH, CCL2, CCR2, CNMD, COL4A2, COL4A3, CRHR2, CX3CR1, CXCL10, DAB2IP, DLL4, FASLG, FOXC1, FOXO4, GDF2, GHRL, GTF2I, HDAC5,
HHEX, HOXA5, HRG, IL17F, ITGB1BP1, KLF4, KLK3, KRIT1, MAP2K5, MMRN2, NF1, NOTCH1, NPPB, NPR1, OPTC, PDCD10, PDE3B, PF4, PML, PTPRM, RGCC, ROCK1, ROCK2, SEMA3E, SEMA4A,
SERPINE1, SERPINF1, SPARC, SPINK5, STAB1, STAT1, SULF1, TEK, THBS1, THBS2, THBS4, TIE1, TNMD, VASH1
